Compound: PD233684
Species: Homo sapiens
Database: Probes & Drugs

Targets (9):
- CYP1A2 (cytochrome P450 family 1 subfamily A member 2): biochemical pActivity 5.9
- CYP2C19 (cytochrome P450 family 2 subfamily C member 19): biochemical pActivity 4.85
- CYP2C9 (cytochrome P450 family 2 subfamily C member 9): biochemical pActivity 5.65
- CYP2D6 (cytochrome P450 family 2 subfamily D member 6 (gene/pseudogene)): biochemical pActivity 4.4
- CYP3A4 (cytochrome P450 family 3 subfamily A member 4): biochemical pActivity 5.15
- FBXO3 (F-box protein 3): biochemical pActivity 4.75
- FFP: biochemical pActivity 4.05
- HPGD (15-hydroxyprostaglandin dehydrogenase): biochemical pActivity 4.85
- HSD17B10 (hydroxysteroid 17-beta dehydrogenase 10): biochemical pActivity 4.9
